# microtubule-based movement

Organism: Xenopus laevis
Source: Gene Ontology annotations
Aspect: biological process
Evidence codes: IEA electronic annotation

A microtubule-based process that results in the movement of organelles, other microtubules, or other cellular components. Examples include motor-driven movement along microtubules and movement driven by polymerization or depolymerization of microtubules.

Genes annotated directly: acts upstream of or within, IEA (76):
cenpe.L, dnah1.L, dnah11.L, dnah12.L, dnah14.L, dnah3.S, dnah5.L, dnah6.S, dnah9.S, dync1h1.L, dync1i2.L, dync1i2.S, dync1li1.L, dync1li1.S, dync1li2.L, dync1li2.S, dynlrb1.L, dynlrb1.S, dynlrb2.S, ift81.L, ift81.S, kif11.L, kif11.S, kif13a.S, kif13b.L,
kif13b.S, kif14.L, kif14l.L, kif16b.L, kif17.L, kif18a.L, kif18b.L, kif18b.S, kif19.S, kif1a.L, kif1a.S, kif1b.L, kif1c.S, kif20a.L, kif20a.S, kif20b.S, kif22.L, kif22.S, kif23.L, kif23.S, kif24.L, kif26a.L, kif26a.S, kif26b.S, kif2a.L,
kif2a.S, kif2c.L, kif2c.S, kif3a.L, kif3a.S, kif3b.L, kif3b.S, kif3c.L, kif3c.S, kif4a.S, kif5a.L, kif5a.S, kif5b.L, kif5b.S, kif5c.L, kif5c.S, kif7.L, kif9.S, kifc1.L, kifc3.L, kifc3.S, ktn1.L, rabl2b.L, rabl2b.S, stard9.L,
XB5953084.L

Further genes annotated to more specific terms (48):
- app.L (amyloid beta precursor protein L homeolog)
- borcs5.L (BLOC-1 related complex subunit 5 L homeolog)
- ccdc39.L (coiled-coil domain 39 molecular ruler complex subunit L homeolog)
- cep131.L (centrosomal protein 131kDa L homeolog)
- cep78.L (centrosomal protein 78kDa L homeolog)
- cfap107.L (cilia and flagella associated protein 107 L homeolog)
- cfap43.L (cilia and flagella associated protein 43 L homeolog)
- cfap44.L (cilia and flagella associated protein 44 L homeolog)
- cfap46.L (cilia and flagella associated protein 46 L homeolog)
- cfap53.L (cilia and flagella associated protein 53 L homeolog)
- cfap68.L (cilia and flagella associated protein 68 L homeolog)
- clxn.S (calaxin S homeolog)
- daw1.S (dynein assembly factor with WDR repeat domains 1 S homeolog)
- dnaaf11.L (dynein axonemal assembly factor 11 L homeolog)
- dnaaf4.L (dynein axonemal assembly factor 4 L homeolog)
- dnai1.L (dynein, axonemal, intermediate chain 1 L homeolog)
- dnali1.S (dynein axonemal light intermediate chain 1 S homeolog)
- dync2i1.L (dynein 2 intermediate chain 1 L homeolog)
- dync2i1.S (dynein 2 intermediate chain 1 S homeolog)
- dync2li1.S (dynein, cytoplasmic 2, light intermediate chain 1 S homeolog)
- ift25.L (intraflagellar transport 25 L homeolog)
- ift43.L (intraflagellar transport 43 L homeolog)
- ift46.S (intraflagellar transport 46 S homeolog)
- ift70a.S (intraflagellar transport 70a S homeolog)
- ift74.L (intraflagellar transport 74 L homeolog)
- ift74.S (intraflagellar transport 74 S homeolog)
- ints13.S (integrator complex subunit 13 S homeolog)
- mgarp.L (mitochondria localized glutamic acid rich protein L homeolog)
- odad3.L (outer dynein arm docking complex subunit 3 L homeolog)
- odad4.L (outer dynein arm docking complex subunit 4 L homeolog)
- pafah1b1.L (platelet activating factor acetylhydrolase 1b regulatory subunit 1 L homeolog)
- pafah1b1.S (platelet activating factor acetylhydrolase 1b regulatory subunit 1 S homeolog)
- pcm1.L (pericentriolar material 1 L homeolog)
- rsph6a.L (radial spoke head 6 homolog A L homeolog)
- rsph9.L (radial spoke head 9 homolog L homeolog)
- spast.S (spastin S homeolog)
- spef1.S (sperm flagellar 1 S homeolog)
- tekt1.L (tektin 1 L homeolog)
- tekt1.S (tektin 1 S homeolog)
- tekt2.L (tektin 2 L homeolog)
- tekt2.S (tektin 2 S homeolog)
- tekt3.L (tektin 3 L homeolog)
- tekt3.S (tektin 3 S homeolog)
- tekt4.S (tektin 4 S homeolog)
- ttc29.L (tetratricopeptide repeat domain 29 L homeolog)
- wdr19.L (WD repeat domain 19 L homeolog)
- wdr35.S (WD repeat domain 35 S homeolog)
- yif1b.L (Yip1 interacting factor homolog B, membrane trafficking protein L homeolog)

Identifier: GO:0007018
Parent terms: is a microtubule-based process
Child terms with annotated genes: cilium movement (31); transport along microtubule (25); establishment of mitochondrion localization, microtubule-mediated (1); microtubule sliding (2)
